Transcription factor: Npas1 (neuronal PAS domain protein 1)
Species: Mus musculus
Database: TFLink, small- and large-scale evidence

Targets (1):
Th
